# PLC beta mediated events

Organism: Homo sapiens
Source: miEAA, miRPathDB Reactome mature

microRNAs (6):
hsa-miR-1246, hsa-miR-1268a, hsa-miR-1268b, hsa-miR-4301, hsa-miR-4643, hsa-miR-585-3p
